Organism: Saccharomyces cerevisiae S288C
Source: Alliance of Genome Resources disease annotations
Evidence codes: IEA electronic annotation

Associated genes (1):
- ERG24 (delta(14)-sterol reductase): implicated via orthology, IEA based on Lbr (Mmu)

Disease: ichthyosis vulgaris
An ichthyosis that has material basis in heterozygous mutation in the filaggrin gene (FLG) on chromosome 1q21 and is characterized by dead skin cells accumulate in thick, dry scales on your skin's surface.
Identifier: DOID:1702
Synonyms: ichthyosis simplex; ichthyosis simplices
Parent terms: is a autosomal dominant disease; is a ichthyosis; is a Genetic Skin Diseases
